Relations of Homo sapiens GOLGA1 in MSigDB transcription factor motif sets, through Pathway Commons

GOLGA1 has its expression controlled by ALX1; ATP12A; ELK1; FOXA1; FOXD3; FOXF2; FOXI1; FOXJ1; FOXJ2; FOXL1; FOXQ1; GFI1; LEF1; MEIS1; NRF1; TEAD1; TRAF4.